Organism: Mus musculus
Source: miEAA, miRTarBase mature

microRNAs (3):
- mmu-let-7b-5p
- mmu-miR-181a-5p
- mmu-miR-574-5p

microRNA set: Ctsb
